Organism: Xenopus laevis
Source: Alliance of Genome Resources disease annotations
Evidence codes: IEA electronic annotation

Associated genes (1):
- ahi1.L (Abelson helper integration site 1 L homeolog): implicated via orthology, IEA based on AHI1 (Hsa)

Disease: Joubert syndrome 3
A Joubert syndrome that has material basis in homozygous mutation in the AHI1 gene on chromosome 6q23.3.
Identifier: DOID:0110998
Synonyms: AHI1-RELATED CONDITION; JBTS3
Parent terms: is a Joubert syndrome; is a ocular motility disease; is a Muscle Hypotonia
